GO term: phosphoenolpyruvate carboxykinase (ATP) activity
Species: Pseudomonas aeruginosa PAO1
Database: Gene Ontology annotations
Description: Catalysis of the reaction: ATP + oxaloacetate = ADP + CO2 + H+ + phosphoenolpyruvate.
Identifier: GO:0004612
Parent terms: is a phosphoenolpyruvate carboxykinase activity
Aspect: molecular function
Evidence codes: IBA biological aspect of ancestor; IEA electronic annotation

Genes annotated directly (1):
- pckA (phosphoenolpyruvate carboxykinase): enables, IEA; IBA
